Transcription factor: MEIS2 (Meis homeobox 2)
Species: Homo sapiens
Database: ChEA3, ARCHS4 co-expression library
Content: the 300 genes whose expression follows the factor's most closely across public RNA-seq samples

Co-expressed genes (300):
PKNOX2, PAX6, PLCXD3, KIDINS220, ROBO2, RBFOX2, TTC3, NCAM1, SCG3, POU3F2, TENM4, INSM1, CPE, CSRNP3, ERO1B, NREP, TUBA1A, MAB21L1, CELF3, MAP2, NBEA, ROBO1, CRMP1, MAP1B, MAP6,
PAK3, ZNF608, ASXL3, AUTS2, MEIS1, FOXG1, NEUROD1, DENND5B, XPR1, ELAVL4, KIAA0408, KIAA1549, DACH1, KIF21A, SEPTIN3, SLC30A8, PPY, CLASP2, TP53BP1, TMEM178B, KIF1B, RUFY3, ISL1, TRIM2, ZKSCAN1,
CEP170, HLA-V, PTPRD, DPYSL5, BEX1, FXYD2, BMP5, DCHS1, MAGI2, PAM, PDX1, NFASC, TCAF1, PDE10A, KALRN, FMN2, PLXNA4, RAB3B, BAZ2B, SCG5, SCGN, CADPS, CXXC4, MPPED2, DPYSL2,
ZFHX4, ABI2, POU3F3, NOVA1, SCG2, TUSC3, CHGB, NSG2, DCX, NMNAT2, MYT1L, ZNF704, ZC2HC1A, SOX5, AKT3, GNAS, KAT6B, PBX1, RUNX1T1, KIF26B, UNC80, MYEF2, ABCC8, NEXMIF, MN1,
MPDZ, CELSR3, CDH4, STOX2, CACNA2D1, NOL4, GPC2, FAT3, CRACD, ST8SIA2, SORBS2, PHF21B, MTCL3, CTNNA2, RIMBP2, HAND2, MAB21L2, OAZ1, TUBB2B, RAB3C, PPP1R9A, INS, DPYSL3, PPY2P, CYBA,
ADCYAP1, MAGED4B, GPR173, FAM222A, PLEKHA6, ATP9A, CLASP1, ANKRD30BL, EFNB2, KIF5C, RPAP2, ZNF292, SCRT2, FAT4, ANK2, SLC4A8, AGAP1, CNTFR, AKAP9, FNBP1L, PCSK1, CHD7, PAK5, PFN1, TULP4,
SOX11, ARHGAP21, CADM1, ARL10, MARK1, APC, MYLK3, INTU, SLCO5A1, NEO1, PGAP1, FAXC, LAPTM5, PCLO, DPYSL4, NR2F1, ARPC1B, CHD9, GSTA4, HMGCLL1, INA, POGZ, DISP3, CBX5, RAC2,
BACE1, STMN2, LHX9, MAPK10, MYL12A, ACVR2B, HLA-E, PTPRN2, PRR13, PTPRN, DGKI, ARHGEF9, TCF4, DZIP1, CDK5R1, FZD3, ADGRL3, ZNF532, CD53, MYT1, IRGQ, GPRIN1, ARHGDIB, MBD5, PNMA2,
DCLK2, CDC42BPA, GLI3, GRIN2B, ZBTB20, PTPRS, TOX3, REV3L, TIAM2, PDP2, VAMP8, MYH10, SCN3A, NKX2-2, HECTD4, NUDT3, RPL29, FSIP2, PLXNA2, AKAP6, NEBL, SORCS1, TANC2, HCLS1, RTL5,
ANK3, SRGAP3, MXRA7, UGGT2, NTRK3, MAGI1, PCSK2, CASR, NKAIN1, SAMD5, ELAVL2, FUT9, RHOG, IGFBPL1, CACNA1C, FER, ST8SIA3, RBP1, MARCKSL1, ARID1B, TAGLN2, SYT11, SSTR2, GAD2, TNKS,
SLC8A1, MAGED1, TMOD1, SRRM4, RNFT2, PCDH17, SCRN1, DZIP3, SYT14, CDH2, CHRNB2, HLA-A, GNAO1, TBC1D24, NKX6-1, ADGRV1, TPM3, PHIP, THSD7A, TUB, NFIA, RIMS2, LRCH2, TNRC6B, KIAA1328,
TUBB3, GMFG, LCP2, SBK1, MLLT11, DIP2C, MIPOL1, DCC, RPS6KA1, DOCK7, HUNK, NOVA2, EFHD2, GPSM3, XKR4, KCNJ6, IFT81, CTNND2, ZNF462, MTCL2, SGCB, SVOP, SYNGR2, MROH7, ELAVL3
